Organism: Mus musculus
Source: Enrichr library MGI Mammalian Phenotype Level 4 2024
Set type: genes associated with a phenotype
Resource: http://www.informatics.jax.org/

Genes (11):
Lrp2, Espn, Slc12a2, Cdh23, Kcne1, Slc4a11, Fgfr1, Otog, Lmna, Tyrp1, Myo7a

Set: Abnormal Ear Physiology MP:0003878
